GO term: ketoreductase activity
Species: Schizosaccharomyces pombe
Database: Gene Ontology annotations
Description: Catalysis of the reduction of a ketone group to form the corresponding alcohol.
Identifier: GO:0045703
Parent terms: is a oxidoreductase activity, acting on CH-OH group of donors
Aspect: molecular function
Evidence codes: IEA electronic annotation; ISO sequence orthology

Genes annotated directly (1):
- ifa38 (ketoreductase): enables, IEA; ISO
